Organism: Homo sapiens
Source: Enrichr
Each entry lists genes read from a pathway figure of a published paper.

PMC3109860 F4: SRC, PARP1, BAX, ATM, ATR
PMC3109866 F1: RHEB, IST1, PTEN, TSC2, TSC1, RICTOR, PDK1, SGK1
PMC3109867 F1: AKT2, PTEN, IGF1, PDK1, SGK1
PMC3110060 F1: CDK6, CDK4, IRAK1, HMGA2, ELK1, SIRT1, BMI1
PMC3110186 F5: IL1B, MYD88, IL10, RNASEL, IFNG, REL, TNF
PMC3110643 F7: SMAD3, SMAD2, SP1, SMAD4, CDH2, CDH1, SMAD7
PMC3111485 F5: SON, MPI, GAB2, FOS, RAC2
PMC3112285 F2: RHEB, PTEN, TSC2, TSC1, GRB2, PDK1
PMC3113807 F5: PCM1, AKT1, AKT2, PDK1, SGK1
PMC3393131 F1: LEF1, PROP1, BCL9, APC, SATB1, TEF, LRP6, LRP5
PMC3115056 F1: SRC, LCK, CNTF, SYK, BDNF, TRADD, NGF
PMC4276135 F2: IRF4, ID3, BLNK, RAG1, RAG2, IL7R
PMC7286861 F6: GSK3B, JUN, PLP2, PDX1, PDK1, MAFA, FOXO1
PMC7600801 F1: NF1, TP53, PTEN, BRAF, MTOR, MDM2
PMC3116400 F1: RAD51, MRE11, BRCA1, BRCA2, PALB2, RAD50
PMC3116645 F1: IRS1, RHEB, MLST8, IGF1, RICTOR, PDK1, MTOR
PMC7396149 F4: CD86, CD40, APC, CD80, CD28, CTLA4, MTOR, CS
PMC3117004 F2: ELOVL1, TG, DGAT2, ELOVL6, ELOVL3, ELOVL4, ELOVL7
PMC6739048 F11: GREM2, JUN, MMP2, BAX, MMP9
PMC3118279 F2: SRC, KIT, BCL2, MITF, CRK, GRB2, SOX10, PAX3
PMC3118418 F1: BMP4, FOXE3, SIX3, PROX1, OTX2, BMP7
PMC3118704 F3: EGR1, MYD88, TRAF6, LBP, CD14, TLR4
PMC3119514 F6: TBP, SP1, TRAF1, MMP9, ICAM1
PMC3120109 F4: RGS4, BDNF, PTEN, BRAF, PDK1, AMPH, RAF1
PMC3120937 F1: APC, LRP6, LRP5, MET, MTOR, EGFR
PMC3121540 F4: LUM, SPARC, MFAP2, MMP2, LOX, BGN, FBN1, DCN
PMC5067469 F6: MOS, TF, UBC, TRF, RPS10, ETS1, EGFR
PMC5568901 F1: RNASEL, STAT1, STAT2, CGAS, TYK2, JAK1, TLR3
PMC3124103 F1: EGR1, HGF, PLG, MMP9, ICAM1, SOD1, SOD2
PMC3124126 F1: RHEB, PTEN, TSC2, TSC1, PDK1
PMC3124359 F1: STAT3, BDNF, LIF, OSM, JAK2
PMC3124513 F6: CEBPA, TPM3, PTK2B, FPR1, KCNK3, IL2
PMC3126020 F1: SMO, SUFU, PTCH1, GLI2, GLI1, GLI3
PMC3126020 F2: SMO, SUFU, BCL2, PTCH1, GLI1
PMC4344863 F1: RBP4, RDH10, CRABP2, ALDH1A2, LRAT, STRA6, DHRS3
PMC312742 F9: CDK4, E2F1, E2F2, ATM, E2F3, ATR, MDM2
PMC3335841 F2: EOMES, ZNF140, RHOH, ADORA3, CDC6, HAVCR1
PMC7868705 F1: RELA, LTB, TRAF3, NLK, RELB
PMC3128772 F6: TGFB1, NOTCH3, NOTCH1, JAG1, HEY1, GFAP
PMC3129465 F2: TGFB1, CCL26, FLG, TSLP, WDR36, CRLF2

Collection: PFOCR Pathways 2023
